Organism: Candida dubliniensis CD36
Source: Gene Ontology annotations
Aspect: biological process
Evidence codes: IEA electronic annotation

Genes annotated directly: acts upstream of or within, IEA (4):
ARO4 ARO3 ARO7 ARO1

GO term: aromatic amino acid biosynthetic process
The chemical reactions and pathways resulting in the formation of an amino acid whose structure includes an aromatic ring.
Identifier: GO:0009073
Synonyms: aromatic amino acid family anabolism; aromatic amino acid family biosynthesis; aromatic amino acid family formation; aromatic amino acid family synthesis
Parent terms: is a aromatic amino acid metabolic process; is a carboxylic acid biosynthetic process
